Organism: Mus musculus
Source: Alliance of Genome Resources curated wild-type expression
Aspect: anatomical structure

Genes expressed here (1):
- Fgfr1 (fibroblast growth factor receptor 1): (TS27, RNA in situ) PMID:20131355

Further genes annotated to more specific terms (22):
Gas1, Gjb2, Frzb, Gab1, Ca13, Otol1, Panx1, Tmprss3, Mettl13, Slc26a4, Boc, Adgra3, Slc16a10, Trpc3, Msi1, Septin7, Ca2, Cdon, Gjb3, Diaph2, Gjb1, Nr2f1

Structure: spiral sulcus
Identifier: EMAPA:35800
Parent terms: part of cochlear duct
Child terms with annotated genes: external spiral sulcus (17); internal spiral sulcus (12)
